# PMC2908475__F2

Organism: Homo sapiens
Source: Harmonizome dataset PFOCR Pathway Figure Associations 2023
Set type: pathway

The intracellular signaling network regulating T-cell trafficking and differentiation (Pathway Figure Optical Character Recognition, )

Genes (10):
IL15, PDK1, BCL6, SELL, IL21R, EOMES, CCR7, IL21, IL2, PTEN

Study: PMC2908475
Link: https://pfocr.wikipathways.org/figures/PMC2908475__F2.html
